Organism: Caenorhabditis elegans
Source: WormEnrichr library GO Biological Process GeneRIF Predicted zscore
Set type: genes predicted for the term from their co-expression with genes already linked to it

Genes (200):
aakg-1, aex-3, afd-1, akap-1, atf-7, B0546.3, bam-2, bris-1, C24A8.6, C34B4.2, camt-1, cbp-1, cdap-2, cdh-1, cfi-1, chd-7, ckr-2, cnt-2, crh-2, csk-1, csnk-1, daf-1, daf-2, daf-4, daf-5,
din-1, dip-2, dlk-1, dnbp-1, dpy-21, dyn-1, dys-1, egl-10, egl-19, egl-27, egl-30, egl-4, egl-44, egl-8, etr-1, F07C6.4, F26F12.3, F28C1.3, F54C8.6, fln-2, fmil-1, fnip-2, frl-1, frm-1, frm-7,
fzr-1, gbb-1, gck-4, gei-8, gfrl-1, gpb-1, gpcp-1, hda-4, hecd-1, hif-1, hlh-30, hpo-11, inx-1, jac-1, jph-1, K09F5.6, K10C3.4, kin-2, kpc-1, larp-1, ldb-1, let-526, let-711, let-756, lin-14,
lin-17, lin-59, lit-1, lpin-1, lron-11, lst-6, M02E1.1, M03C11.1, madd-2, max-2, mca-3, mdt-15, mef-2, mig-38, miz-1, mml-1, mnk-1, mpz-1, mtm-10, myrf-2, nep-26, nhl-2, nhr-1, nhr-119, nhr-19,
nhr-88, nkb-1, nosr-1, nrx-1, nsy-1, nurf-1, nxf-1, olrn-1, pac-1, par-1, pcf-11, pde-2, phkb-1, phkg-1, pis-1, pitp-1, pkc-1, plc-1, plx-1, plx-2, pqn-20, pqn-41, pqn-87, pry-1, ptp-3,
R04E5.8, rab-11.1, rabx-5, rbc-1, rbc-2, rga-9, rgs-6, rho-1, rpi-2, rsks-1, sam-10, scd-1, sea-2, sek-1, set-16, sipa-1, skn-1, slo-1, sma-9, spc-1, spk-1, spsb-1, sqd-1, ssl-1, sup-26,
sup-37, T04C9.1, T13H5.1, T28B11.1, tbc-14, ten-1, tftc-1, toe-4, tol-1, tpa-1, tsct-2, tsg-101, tub-2, twk-2, unc-103, unc-11, unc-13, unc-16, unc-2, unc-26, unc-33, unc-34, unc-44, unc-49, unc-51,
unc-53, unc-70, unc-73, unc-9, vab-1, vab-10, vab-15, vhp-1, vps-50, W06H8.6, W09D10.4, wdfy-3, wnk-1, Y17G7B.21, Y39G10AR.11, Y43F8C.3, Y50D7A.8, Y54G2A.26, Y71G10AR.4, Y71G12B.13, zfh-2, zfp-1, zip-9, zoo-1, ztf-6

Gene list: regulation of phosphoprotein phosphatase activity (GO:0043666)
